Organism: Bos taurus
Source: Gene Ontology annotations
Aspect: biological process
Evidence codes: IEA electronic annotation

Genes annotated directly (1):
- PNPT1 (polyribonucleotide nucleotidyltransferase 1): involved in, IEA

Further genes annotated to more specific terms (5):
- TOMM20 (translocase of outer mitochondrial membrane 20)
- TOMM20L (translocase of outer mitochondrial membrane 20 like)
- A0A3Q1N2B6
- TST (thiosulfate sulfurtransferase)
- MRPL18 (mitochondrial ribosomal protein L18)

GO term: RNA import into mitochondrion
The process in which a rRNA, ribosomal ribonucleic acid, is transported from the cytosol into the mitochondrial matrix.
Identifier: GO:0035927
Parent terms: is a RNA transport; is a transmembrane transport
Child terms with annotated genes: tRNA import into mitochondrion (3); rRNA import into mitochondrion (3)
